Organism: Sus scrofa
Source: Gene Ontology annotations
Aspect: biological process
Evidence codes: IEA electronic annotation

Genes annotated directly (1):
- LANCL2 (LanC like glutathione S-transferase 2): involved in, IEA

GO term: positive regulation of abscisic acid-activated signaling pathway
Any process that activates or increases the frequency, rate or extent of abscisic acid (ABA) signaling.
Identifier: GO:0009789
Synonyms: positive regulation of abscisic acid mediated signalling; up regulation of abscisic acid mediated signaling; up-regulation of abscisic acid mediated signaling; upregulation of abscisic acid mediated signaling
Parent terms: is a regulation of abscisic acid-activated signaling pathway; is a positive regulation of signal transduction
Regulates: positively regulates abscisic acid-activated signaling pathway
